Transcription factor: PCGF2 (polycomb group ring finger 2)
Species: Homo sapiens
Database: ChEA3 tissue library, cervix
Content: genes co-expressed with the factor in samples of this tissue

Co-expressed genes (300):
TMUB1, FKBP8, PTBP1, BBLN, U2AF2, RAB11B, MBD6, KHSRP, POLR2E, SF3A2, SCAF1, TAF6, CNOT3, ZNF524, UBE2M, TLE5, THAP4, PLPPR2, TEAD4, CDC34, TCF3, SGTA, PTOV1, EMD, B4GALT2,
PEX14, DDA1, SAMD1, MIF, MLF2, SH2B2, NOC4L, USF2, MPND, AKT1S1, ARHGDIA, SOX12, SNRNP70, PFN1, NR2F6, ATN1, AGPAT1, PRKCSH, CPTP, KLF16, ZYX, CARM1, HSPBP1, MED25, PEMT,
BCL2L12, MAP1S, TMCC2, PRMT1, CDC42EP1, NR1H2, SCAND1, CDR2L, CSNK1G2, NPRL3, NACC1, RNF187, RNF44, IMPDH1, DNAAF5, YIPF2, CAPNS1, MEN1, ZNF784, PRR14, ADISSP, COPE, TAB1, MRPL28, ZNF865,
ZNF787, SF3B4, UBTF, ZNF653, RHBDD2, RBM42, INO80E, JOSD2, PRCC, CCDC124, RPL18, NUP62, ITPKA, SAMD10, BTBD2, ZNF628, CRTC2, CHERP, PRR12, TWF2, TCEA2, FAM171A2, BCAT2, ORAI1, MAP3K10,
AC112497.1, ZNF580, ZNF579, NRGN, TRAF7, PTPN23, ARF5, NFKBIL1, MBOAT7, ZNF768, LHPP, POMGNT2, TUFM, CDIP1, RANBP3, WBP2, PPDPF, SLC25A6, IDH3G, RPL8, LMAN2, RAVER1, PRR7, ARF1, FBXL16,
DDX54, EMC6, PIP5K1C, PPP4C, MRPS12, CLTB, PYCR1, SCYL1, ZNF837, TESK1, CYBA, RAB35, RRAS, MPG, ROGDI, VPS37C, CTU1, CCDC102A, STX10, ZNF777, CAMSAP3, SF3A1, STRN4, ZC3H18, MRPL12,
PPP2R5D, C19orf73, RTL8A, XAB2, DOHH, RING1, GIT1, TMEM109, INTS15, PPP5C, CYB5R3, ZNF358, FBRSL1, ENTREP3, ATP6V0C, ZNF282, CTDNEP1, SPATC1L, TMEM160, MRPL4, SLC2A4RG, ABCD1, MEF2B, CDC37, BORCS6,
REPIN1, R3HDM4, BAG6, GORASP1, SDF4, ATXN2L, CCNO, GDI1, CHMP1A, SAC3D1, INO80B, GRINA, TMEM259, PCIF1, FSCN1, RP13-128O4.3, PIERCE1, TSC22D4, ANO8, PPP6R1, SRRT, MRPL38, FBRS, NICOL1, TTLL12,
NT5DC2, AGAP3, ADRM1, TTC9B, CAMK2N2, SETD1A, BSG, DCAF15, GMEB2, PRRC2A, TRIM28, HNRNPUL1, SEPTIN9, ZMIZ2, BAX, CCDC61, METTL26, WDR18, RP11-5A19.5, SAP25, INAFM1, FURIN, POLDIP3, RAD23A, TRABD,
GRIN2D, MDH2, MAP2K7, NSMF, ENDOG, NCLN, SLC25A39, ATP5MF-PTCD1, SHKBP1, RNF208, FLOT2, FBXL14, ELK1, MRPL41, OGFR, MYO1C, CLPTM1, PPAN-P2RY11, KCTD5, SOX18, FKBP2, DMTN, SMARCA4, FAM222B, ALG3,
BCL9L, KEAP1, C6orf136, B4GALT3, KDELR1, RNF126, TRIP10, AMH, HSD17B1P1, MPV17L2, PPP2R1A, ZNRF2P1, UBQLN4, DAZAP1, RPS11, SLC25A22, ECSIT, GTPBP6, PELP1, SPINDOC, MINK1, PIH1D1, FAM222A, SUPT5H, CRIP1,
ADAMTSL5, VEGFB, ZNF385A, GSK3A, SRM, THAP8, ELOF1, VKORC1, UBL7, PDE6G, MADCAM1, SSBP4, NOC2L, CLDND2, DVL1, TSR3, REXO1, OTX1, MNX1, AC068134.10, PFKL, CCDC86, EFNA2, NMT1, ST6GALNAC4
